PHENACETIN
Homo sapiens, Probes & Drugs

Targets (6):
- CYP1A2 (cytochrome P450 family 1 subfamily A member 2): biochemical pActivity 7.65
- IMPDH1 (inosine monophosphate dehydrogenase 1): inhibitor
- PTGS1 (prostaglandin-endoperoxide synthase 1): inhibitor
- MEN1 (menin 1): biochemical pActivity 5.0
- LMNA (lamin A/C): biochemical pActivity 4.85
- KMT2A (lysine methyltransferase 2A): biochemical pActivity 5.0
